Organism: Homo sapiens
Source: GeneSigDB
Tissue: Leukemia
Study organism: Human
Platform: affy_U133Plus2
Source paper: PMID 16909099, SuppTable31

Genes (44):
- PUM2 (pumilio RNA binding family member 2)
- CCT3 (chaperonin containing TCP1 subunit 3)
- RRAGC (Ras related GTP binding C)
- RAB5IF (RAB5 interacting factor)
- DESI2 (desumoylating isopeptidase 2)
- ZNF544 (zinc finger protein 544)
- TTYH2 (tweety family member 2)
- FTLP3 (ferritin light chain pseudogene 3)
- PPP2R2A (protein phosphatase 2 regulatory subunit Balpha)
- COMMD3 (COMM domain containing 3)
- SMIM19 (small integral membrane protein 19)
- C11orf21 (chromosome 11 open reading frame 21)
- SNORA28 (small nucleolar RNA, H/ACA box 28)
- CD52 (CD52 molecule)
- MIR1227 (microRNA 1227)
- HSPA4 (heat shock protein family A (Hsp70) member 4)
- RAPGEF2 (Rap guanine nucleotide exchange factor 2)
- RALA (RAS like proto-oncogene A)
- ATP5F1A (ATP synthase F1 subunit alpha)
- IL17RA (interleukin 17 receptor A)
- R3HDM1 (R3H domain containing 1)
- TOMM70 (translocase of outer mitochondrial membrane 70)
- GMFB (glia maturation factor beta)
- TSPO (translocator protein)
- GORASP2 (golgi reassembly stacking protein 2)
- PLEKHA5 (pleckstrin homology domain containing A5)
- UBE2E1 (ubiquitin conjugating enzyme E2 E1)
- SEC23B (SEC23 homolog B, COPII component)
- SRPRB (SRP receptor subunit beta)
- DUT (deoxyuridine triphosphatase)
- NAP1L1 (nucleosome assembly protein 1 like 1)
- RBBP4 (RB binding protein 4, chromatin remodeling factor)
- NREP (neuronal regeneration related protein)
- SEC11A (SEC11 homolog A, signal peptidase complex subunit)
- SLC25A46 (solute carrier family 25 member 46)
- PRP4K (pre-mRNA processing factor kinase PRP4K)
- MRFAP1L1 (Morf4 family associated protein 1 like 1)
- CCDC90B (coiled-coil domain containing 90B)
- CFAP20 (cilia and flagella associated protein 20)
- ST13 (ST13 Hsp70 interacting protein)
- TARDBP (TAR DNA binding protein)
- SINHCAF (SIN3-HDAC complex associated factor)
- MTRF1L (mitochondrial translation release factor 1 like)
- CMTM6 (CKLF like MARVEL transmembrane domain containing 6)

Signature: Leukemia_Choi07_44genes
Supplementary Table 3. Annotations and expression intensities for the probe sets in Fig. 2b. 
